Organism: Homo sapiens
Source: MSigDB 2026.2.Hs, GO biological process

Members (1570):
NIF3L1 TMBIM6 ZNF497 CDKL5 ZNF274 RCOR2 IGF2BP2 PRAMEF7 RBFOX2 ZMYM5 SIX4 BMP6 NR1I2 SOX18 RFC1 ENO1 ZNF800 PRAMEF6 ZNF827 ESR2 SNX6 CBX3 ZNF12 HINFP SMARCC2
ZFP90 WT1 EFNA1 MBD3L2 TGIF2LY COPS2 ZBTB18 HIVEP1 KRABD1 NKX6-1 LYAR HDAC4 PRAMEF26 WNT5A IRF2 ZNF85 MBD3L1 OGT ZNF746 AEBP1 DNMT3A ZNF558 PSPC1 ZNF431 TAF3
KDM2B EDN1 TARDBP UBQLN4 ZNF117 SMAD5 SFRP4 WWTR1 MAPKAPK2 ZHX1 SNCA TINF2 KEAP1 ZNF98 NANOG TRIM24 PRAMEF4 FERD3L SCAI HNRNPD BPTF PHAX URI1 IGF2 FBLN5
CDY1B HDAC7 TFEC ACTRT1 SMARCA5 FOXN3 TCF21 PRDM1 SIRT4 DMAP1 NKX6-2 BRMS1 SHC1 TEN1 OVOL1 H1-1 SKOR1 PARPBP YEATS2 HSPA1A LILRB4 DFFA RBM24 LIN54 DUSP1
NUDT16 GZF1 LMO4 FOXP1 ANXA4 CUX1 SENP3 PINX1 HMGA1 FHL2 CTR9 ERCC1 ZBTB14 ASCL1 MYBBP1A AASS ZNF541 METTL1 ZBTB38 TCP10L BCOR TGIF2LX PML RNH1 DMRT1
KLF7 SFMBT1 MORC3 ELF2 IFNG BMP2 NR1I3 PRAMEF20 TRIB3 ZBTB17 TCF23 SUZ12 MAGEF1 FOXS1 FANCB ZNF281 SLC11A1 RAD50 NUPR1 DDIT3 RELA DDX5 HEY2 GSC HIRA
AR WAPL VDR SRSF10 TLE6 MAP3K10 TCF4 AHRR ZNF568 ZFP36 IRX3 KAT2B CBFA2T2 SIRT6 PAWR APBB2 PRAMEF11 UBE2I NAT10 ACD JUN MBD3L2B NONO RYBP ZNF600
PIF1 ATXN1 RARG EFTUD2 NELFA PPP1R10 ZNF485 ZNF808 DNAJB4 WWC3 CTCF PHF12 ELAVL1 ZNF33B DCAF1 NR1D1 MUC1 CALCA L3MBTL1 CTBP2 SMG6 CDKN1A ZNF92 SMAD2 ZNF221
AMDHD2 PRAMEF10 TAF7 KRABD5 MAFF PCGF6 DFFB PER3 CBX2 CHD3 SFMBT2 STAT3 ZNF678 SATB1 BTAF1 NSMCE3 ZSCAN4 NFKBIA SSX1 MEIS2 KDM1A ZNF703 SUFU MZF1 SET
WDR82 ZNF652 CAV1 TET1 PCBP4 ZNF423 SAP30L BEND6 NIPBL TSC22D4 LANCL2 MAF1 PARP1 TBR1 MAGEB17 PRMT5 PPID TFAP4 PCGF1 MAGEE1 ASCL2 MAGEA3 FOXC1 SNRPB MAGEC3
CNBP WWC1 FRK WTIP CDYL SRSF6 SAP30 PAX9 ZIC2 MAGEA4 ZNF726 ZNF668 KDM2A DAB2IP THORLNC PRMT6 MEN1 SOX3 SLFN11 TIGAR ZNF747 PDE2A HNRNPK POU1F1 EIF4ENIF1
ZC3H14 PRAMEF25 HESX1 ZNF736 E2F6 NR4A3 JUND PEG3 BEND3 ZNF345 ZNF782 SCML2 TERF1 CHD8 HIC2 BIRC5 MSH3 TCERG1 MAGED1 ATXN1L ZC3H12A LDB2 TBX18 ANKRD1 CDT1
KLF4 ZNF503 ZNF732 POT1 IKZF1 ZNF750 BIN1 THRA NPPC ZBTB26 PRICKLE1 UBE2D1 OSR2 NFE2L3 PRKN ZNF777 PITX1 MAGEA2 CIITA H1-3 THRAP3 HELB PIAS4 NCOA5 TBX21
CASP8AP2 GCLC FCN3 TENT4A RBM20 FOXK1 MESP1 TFAP2A MACROH2A2 NFATC2 SUMO1 GREM1 DEPDC1 PABPC1 GATA1 TRPV1 RNF168 NACA FEZF2 CTNNB1 TRIM63 SHLD1 MXD1 DACH1 ZBTB21
INSM2 NBAS REST AAR2 OVOL3 ZNF76 FBP1 GTF2IRD1 RITA1 RADX KAT5 BASP1 MCPH1 ZHX3 ZNF717 HSBP1 SCAF8 ZNF695 CNOT2 HOXA2 RTEL1 HSF5 MAGEA9 NR1H2 KLF10
EP300 CDY1 UPF2 CTNND1 TNFSF11 UXT TNKS2 ZFP92 H1-6 ISL1 SOX10 TRPS1 PRAMEF12 RIOX2 BTG2 ZNF267 SMYD2 MEIOC BCLAF1 HJV ZNF675 CTNNBIP1 SNRPD2 NRG1 MAPK14
ZHX2 NELFE THRB IRF2BPL VSX2 IKZF4 TRAF3IP2 RTF1 METTL14 ZEB1 IRF2BP2 POU2F1 SIX5 HDAC10 KLF11 NFE2L1 FOXD1 HELT CIPC ACVR2B RNF8 NUDT16L1 ZBTB1 EED ZNF451
ZNF304 USP9X RB1 PHB1 NR0B1 ELANE NKRF MAGEB18 NR3C1 RING1 MIR221 RECQL5 STN1 CNOT1 SCMH1 MTA1 THAP5 MAFG VAX1 ETV6 ZNF727 IRF7 SEMA4D SRSF7 SOX12
MNX1 DYNLL1 ETV5 TP53 TRAF5 RANBP2 SMTNL1 ZNF692 ZNF256 SUMO4 BCL6 CCND1 TMPRSS6 AJUBA MIR101-1 TGIF2 TENT4B COMMD1 SPI1 MAGEB3 PRDM16 RREB1 PRAMEF1 RNF2 COQ7
PAX6 HAMP SOX15 TLE7 KAT14 KDM5B ZBTB45 SMARCA4 U2AF2 ZBTB25 GNL3L BAP1 YWHAB NOCT RARA MBD3L4 SOX13 CDK5 LEF1 BCL7A RUNX2 GMNN EHMT1 HES1 EN2
SFRP2 ZNF845 GLIS3 MED25 PLAGL1 ADARB2 MAGEL2 STRN3 PHF1 EPC1 ZNF718 MAGEA10 GSTP1 USP2 NR2F2 CGGBP1 HSPA8 ZNF836 PA2G4 FOXQ1 ID4 ZNF438 MAGEB2 TENT5D MITF
ZNF189 ZNF706 ARK2N ZNF366 IRX4 ZMYND8 NAB1 ESX1 ESR1 FOSB ATF3 DAB2 OGG1 ID2 HMX1 ZBTB33 TCFL5 TBX2 MBD3L5 CGAS TRIM33 TRIM66 EZR KAT6B ASCL5
FOXO3 HHEX APOBEC3H ZFPM2 NDUFA13 BMP7 NPAS1 FIS1 CRY2 KLF16 SREBF2 GDNF VEGFA INPP5K NCK2 PPM1F CCAR2 LIMD1 GLIS1 NKAP ANKRD2 BACH2 JPH2 TRIB1 EDNRB
TNKS SKOR2 SRSF1 ZNF667 ASAH1 APOBEC3A POU5F1 PARP9 LIN37 APP ZNF550 BRCA1 INSM1 MTF2 LIN9 PRRX1 MAGEC1 ZMYM2 EN1 MAGED4B CDK5R1 RSF1 DAZ2 SLX1B DACT1
MTDH SNRPE MAX CEBPA PRAMEF22 TP53BP1 ZNF493 GIT1 NELFCD YY1 HSF1 C1D ZNF814 PROX1 AXIN2 SLA2 NACC1 PRAMEF14 FIRRM MAP2K5 PRDM6 ZBTB8A MACROH2A1 ZNF658 ACE2
RERE ZBTB16 TGFB1 NFATC4 FXR1 CPEB3 MAGEB5 RIF1 FBXO5 GLIS2 PRAMEF15 IGBP1 PIAS3 MMP12 POU4F2 JAZF1 ZNF551 SOX8 PAF1 CUL2 UPF1 KLF3 TBX20 SOX2 CDY2B
MAGEH1 PURB ZNF222 RPL10 SP3 HAND1 SIK1 AHR SNAI2 ZBTB10 LIMS1 PTBP1 ZNF354C FOXP2 MAGEA11 PTPRC ATP5IF1 ZNF253 COMMD7 MTERF3 ZNF254 ZNF728 ZNF33A CREBRF SCRT1
PDX1 ZBTB7A NSD1 MBD2 TRAF2 MDFI RBM38 TBL1XR1 MLXIPL CHD4 FOXL2 SIRT1 FIGNL1 MAFB ZNF155 RXRA TRAF6 SIN3A EOMES SLIRP CRYM ZNF737 IGF2BP3 CUX2 NKX3-1
PPARG NKX6-3 ID1 TLE5 SIRT2 TNFSF4 TENT2 ETS2 SUPT5H MIER3 LRR1 ING4 PCGF2 BTRC ATF4 ZNF818P PRDM2 CBX8 BRMS1L FOXJ1 PAX4 BHLHE41 S100A11 CITED2 CRY1
JDP2 YWHAZ HSF4 FUS SUDS3 IKBKE MAF MAGEE2 POU6F1 DNMT3L GFI1B TFAP2B SGF29 DNAJB1 TRPV4 HOXA7 TLE3 QARS1 CIART FGFR2 EID2B TERF2IP CDY2A CIRBP DNMT3B
TBX6 HNRNPU TSG101 PRDM11 HR NCOR2 HIF1A ESRRA SKP1 HES2 BCORL1 PRAMEF8 PAX2 OVOL2 NR1D2 MIR128-1 DUSP15 RBL2 MSC PPP2CA MLIP UPF3A NKX2-5 RPL23 ERCC6
SRSF4 ZNF219 WDR5 ACTR6 CD36 NRDE2 MAFK MDM2 ZNF350 NSUN2 MXD3 H1-8 NFIC IRF3 PRNP DUSP22 NUPR2 ZNF223 VAX2 TADA3 ZNF639 CNOT7 DMBX1 DR1 ZP3
TLE1 MBIP RNF169 CBX6 PHF24 UHRF1 ASCL3 ZNF263 PRDM5 BEND5 MEF2C MBD3L3 HNRNPA0 TENT5B APOBEC1 ELOB MAGEA12 HDAC9 APEX1 RORC PRAME PHF19 MEF2A GATA4 TENM2
MBD3 NR6A1 EID2 NICOL1 H1-5 WNT4 PKP1 MYB CITED1 HOXB13 GATA2 NELFB FLCN E2F4 ACIN1 MAD2L2 SMARCA2 SETD5 APOBEC3F ZNF24 TOB1 FLNA NAF1 PGK1 HIPK2
WWP1 SNIP1 FEZF1 ZNF892 XRCC5 SOX6 POLQ PIAS1 TLE2 TRO PPM1A MECP2 ZMYND11 ZNF776 KCTD1 METTL4 GADD45A GPS2 SRF RCOR1 AEBP2 SNRPD3 MXI1 MTA3 LRRFIP1
NRIP1 PRAMEF13 GATAD2B H1-0 MAGEB1 TBL1X PRDM8 RBMX HDAC6 SNRPG MOSPD1 NFIL3 ARX FOXE1 H1-9P BACH1 SHLD3 LARP7 RBAK OTP ING2 CC2D1B ZCCHC17 PTCH1 TRIM6
TBX15 SMAD3 MED13 ZBTB20 CDYL2 KLF2 PATZ1 LIN52 CSNK2A1 BARD1 PHC2 ZNF99 YBX3 SOX30 ZBTB37 ZNF148 TCF7 SFRP1 NEDD4 FOXG1 RN7SK ZNF25 RLIM GLI2 IRF1
L3MBTL3 CXXC5 IFI16 L3MBTL2 BRD7 PRAMEF17 ZBTB32 DKC1 HNRNPL SUV39H2 LARP4B SIN3B TCEAL7 CREM ZBTB2 NR2C1 SNRPF ANGEL2 TFIP11 DDX20 ZNF425 RIPPLY3 TRIM37 LARP1B DCP2
PPP1CA MIER1 PRAMEF2 ZFTA ZNF473 ZNF665 RPS3 ZNF182 TERF2 TRIM22 EPOP HCFC1 DUSP26 ZBTB7B ATN1 MYPOP PER1 HOXD9 PROP1 SRC DAZ1 RBL1 ACTN3 PPHLN1 TNFRSF4
RPS14 METTL3 HES3 ZBTB34 ZNF572 ZNF683 RARB NR2E1 DKK1 TNF ABL1 HDAC8 LMCD1 ZC3H4 ZNF653 IRF8 PSMD10 HEXIM2 MDFIC2 RBM47 RBPJ LHX9 LARP1 MYC NR1H4
ZNF418 ZNF530 SCML1 ZBTB39 PAIP1 KAT6A MAGEA1 PASD1 PRAMEF19 LIG3 ZNF492 IKZF5 POLE3 NFKB2 CLOCK CRYZ PRAMEF9 ZNF268 IFNL1 ELF3 RCOR3 DLG1 HEY1 OTUB1 H1-4
ZBTB46 SLX1A MAEL IRF2BP1 SUPT4H1 TWIST2 CDC6 ZNF284 PHF14 RUNX3 JARID2 ZBTB49 TLE4 PARP3 ARID5B MAGEA8 NOG PHC3 CCDC85B XRN1 FOXD3 PRAMEF33 H1-2 RELB DNMT1
PBXIP1 FASLG XRCC1 DAZL ZNF154 VGLL4 EXOSC10 MYOZ1 ZC3H8 ZBTB4 RBM46 HMGA2 ZFHX3 SFSWAP PDGFB ZBTB12 SP5 ZNF608 KAT2A IMPACT APOBEC3C VIP MAGEB16 XBP1 NR4A2
CALR PDS5A SCRT2 FST IL33 ZNF226 TCF7L2 DAZ4 PLK1 ZNF724 PEX14 CREG1 DRAP1 ATF5 SAP130 ZNF133 N4BP2L2 CBY1 BATF3 SUV39H1 RPS6KA5 PURA SP100 PARN THAP7
KDM8 KHDRBS1 GLI3 NKX2-1 CIC MAGED4 KLF8 WWP2 ZNF396 MSH6 ZNF217 CBFB KDM5C MYD88 ZNF397 MECOM CDKN2A EZH2 MSH2 ZNF224 ZNF318 PTPRK L1TD1 MNT VPS72
ORC2 KMT5A HCFC2 HES5 POU3F3 MAGEB10 MYOZ2 PRDX5 DNAJA3 SHOX2 AUNIP CABIN1 APOBEC3B APOBEC3G ZNF595 KCNK2 NFIB TP63 PLA2G10 ERCC4 FNIP1 RFX3 ZNF234 SIRT7 E2F5
TPR ZNF132 SARS1 PKP3 RUNX1 LOXL3 L3MBTL4 QKI TBXT ERN2 ELK3 NR2F6 CAPN3 ZNF688 SAMD11 PRAMEF18 THAP11 SNAI3 ZGPAT CREB3L1 XRCC6 DEAF1 MAGEA6 DHX34 HMGB2
ZNF589 SAMD7 ZNF536 TRIM11 PFKFB1 MSX2 SMCHD1 OTUD7B ATF7 E2F1 LOXL2 SNAI1 E2F8 SOX4 SMYD3 ZNF528 APBB1 MAGEA13P KRABD4 BOLL HES6 ZC3H6 SMAD7 BMAL1 ZNF205
ARID4A TAF15 PRAMEF5 HNRNPC TFDP1 BMI1 THAP1 CBX5 RALY PSEN1 H1-10 TRIM27 BCL11A HEYL PARP14 PPP1R13L SMARCE1 SOX1 MTA2 ZSCAN10 SINHCAF CENPF SNRNP200 SRSF2 PRPF8
DICER1 ALDOB FLYWCH1 LRPPRC ISX KAT8 BHLHE40 NOTCH1 FOXR1 MIER2 YAF2 RD3 CTBP1 SBNO2 GDF2 HMBOX1 XCL1 DHX9 MAZ SPEN SFPQ ZNF729 ZNF235 HDAC5 ELOC
RRP8 ZNF841 DLX1 PRRC2B SRSF9 ENPP7 NFATC3 CSDE1 MDFIC ZNF211 SOX7 HCRT TAF1 DEDD2 CREBBP LHX1 MDM4 ZNF354B CREB1 EZH1 PRKACA NR2C2 HNRNPAB TENT5A NCK1
GATA5 KDM4A SCAF4 A1CF LBH NPAT HDGF ZNF175 ZNF429 CDC73 MXD4 HDAC3 SPDEF SOX11 RIPPLY2 ATM SOX9 ZGLP1 GATA6 NAB2 RIPPLY1 KLHL15 SMYD1 FBLL1 HEXIM1
UBE2D3 ZEB2 TDP2 SPINDOC YAP1 GFI1 FOXK2 ARID5A PPARD HNF1A DDX21 TSHZ3 NFKB1 SMURF2 YWHAQ IRX2 SNW1 HSBP1L1 FOXO1 MIDEAS ZBTB5 NIBAN2 SCML4 BMP4 HCLS1
RIOX1 KCTD15 RBBP7 SYNCRIP CREBZF WWC2 FAM76B MBD1 MIR675 NR0B2 OSR1 PIAS2 ZNF239 ZNF540 ELK4 NR1H3 CC2D1A ATF2 SALL1 HDAC1 DLL4 TBL1Y CTC1 CSF2 TAF9B
NDN SKIL MAGEA9B ZNF174 CEBPB CEBPG SRSF12 RASD1 CIRSR HDAC2 ETV7 E4F1 IREB2 E2F7 MAGEA2B TOB2 PPARA DND1 SOX14 RUVBL2 EPO AURKB PARP15 PRRC2A STAT1
ATOH8 CBX4 ARID4B HOXB8 SDR16C5 LEP CBX7 MRE11 ING1 NBN ZNF512B IRX1 PRDM12 HES7 NFIX ZNF559-ZNF177 ZNF682 ALX1 EID1 HIC1 ZNF141 DKK3 NOTCH4 SDCBP ZBTB6
KCNIP3 SETDB2 ZNF91 ANKLE1 TGIF1 SP2 KANK2 C1QBP TIPIN SF1 GTPBP4 EHMT2 PHF6 DLX4 FOXP4 FOXM1 BCL3 AMOT HNRNPA1 NKX3-2 ASCL4 TENT5C PNN ETV3 TIMELESS
PARP10 ZNF140 DHX36 SAP18 FZD6 TBX22 FOXC2 PHB2 SMO NEUROG3 CYREN NR2F1 METTL16 SIAH2 TFAP2C GATAD2A PFDN5 SKI NCOR1 VHL MED1 ZFPM1 ZNF202 TIRAP SHH
ZNF816 RORB BLM SNRPD1 PID1 TWIST1 BCL6B ZNF282 ZMYND15 PHC1 CD38 RBBP4 PLK3 YBX1 MAGEC2 ZBTB35 DPF2 SLX4 ERF ZNF93 HES4 FOXP3 RAD17 IFNA2 SAMD1
RBBP8 SMAD4 ATP8B1 ZNF469 ZBED2 ZNF177 FNIP2 MAGEB6B STING1 GAS6 FOXH1 NOC2L NOP53 IL4 MGA ZNF225 LCOR ZNF107 SOX21 FOXA2 LEFTY1 ZKSCAN3 DDX54 RUNX1T1 CDX2
ZBED6 RNPS1 APOBEC3D EAPP TSPYL2 ELAVL4 MAGEB6 TFDP2 ZAR1 MLX CCAR1 PHF21A TRIM28 GATA3 KLF12 ZNF134 AMOTL2 ENG MSX1 AICDA TRDMT1 TRERF1 UIMC1 HNF4A CBFA2T3
ILF3 MAGED2 PER2 IGF2BP1 WFS1 HMGB1 RBX1 ZNF208 NACC2 DAZ3 HIF1AN CRYAB BAHD1 PDCD4 DAXX MYT1L SIX3 TNP1 XPO1 EREG COMMD6 ZNF658B IFI27 FBH1 MBTD1
SHLD2 MAGEB4 PITX2 NFX1 POU4F1 PLCB1 LDB1 TSPO CHD5 H1-7 NMNAT1 MCRS1 TCF3 ATF7IP ZNF136 SUB1 PRAMEF27 TBX3 ATR ID3

Gene set: GOBP_NEGATIVE_REGULATION_OF_NUCLEOBASE_CONTAINING_COMPOUND_METABOLIC_PROCESS
negative regulation of nucleobase-containing compound metabolic process
Exact source: GO:0045934
